Gene set: Costello syndrome
Species: Homo sapiens
Database: Enrichr library Rare Diseases AutoRIF Gene Lists
Set type: genes associated with a disease
Resource: https://amp.pharm.mssm.edu/geneshot/

Genes (158):
ANG, CXCL12, PTH, VCAN, IGF2, PML, PDGFD, HAL, TTR, IDH1, SPRY1, KIAA1549, FBN1, TNF, RIOX2, ERAS, NRAS, LOX, PTPN11, TRIO, MAL, NKX2-1, SYK, RASA2, SOS2,
HRAS, SRC, SOD1, CYLD, MARCO, KY, PTPN2, MAK, TP53, CYP19A1, EDAR, SNAI2, FAU, STAR, GRB2, BGN, MAML2, TEC, FH, TP63, ATRX, ARC, ABCC8, NOS1, PCDH19,
BRAF, HP, MORC3, RASA1, BID, CDH11, BCL2L11, TTPA, TG, PDGFRB, RBM26, CNN3, CD5, POMC, FGFR1, MAP2K1, KMT2A, SP1, CHAT, TGFB1, FGFR3, NF1, MSX2, RASGRF1, ADM,
FMR1, MALL, KCNJ11, AFP, A2ML1, PDGFB, CD7, PDGFC, RBPJ, SPRED1, ADD1, CRP, RAF1, AGA, CEACAM1, CD44, SPRED2, POLI, IGFBP3, PDGFA, MT-ND5, APCS, ECD, PDGFRA, BTK,
UCP1, EGF, FIP1L1, MTOR, RIT1, SLC26A2, MOS, GPAT2, LZTR1, SHOC2, MAPK3, TSC1, CBL, PIK3CA, SCN1A, NOS3, GAL, CD4, NES, SRSF2, LBP, OPA3, SHANK3, CTNS, PLAT,
SPRY2, CNP, CAST, POLG, NMS, STS, MAP2K2, FAS, MAGEA4, NDFIP2, PLP1, MOK, CR2, CDA, EBP, CDK2, ELN, CBLIF, KRAS, SSB, RRAS, HBA1, CAD, FGFR2, ACE,
CD2, SOS1, PGF, HGF, ITCH, MMD, MTR, CHST11
